negative regulation of tissue remodeling
Rattus norvegicus, Gene Ontology annotations

Any process that stops, prevents, or reduces the frequency, rate, or extent of tissue remodeling.

Identifier: GO:0034104
Synonyms: negative regulation of tissue remodelling
Parent terms: is a regulation of tissue remodeling; is a negative regulation of multicellular organismal process
Regulates: negatively regulates tissue remodeling
Child terms with annotated genes: negative regulation of erythrocyte clearance (2); negative regulation of bone remodeling (23); negative regulation of blood vessel remodeling (3); negative regulation of connective tissue replacement (4)
Aspect: biological process
Evidence codes: IDA direct assay

Genes annotated directly (1):
- Agt (angiotensinogen): involved in, IDA PMID:21167013

Further genes annotated to more specific terms (32):
- Abi3bp (ABI family member 3 binding protein)
- Abr (ABR activator of RhoGEF and GTPase)
- Ager (advanced glycosylation end product-specific receptor)
- Bcr (BCR activator of RhoGEF and GTPase)
- Calca (calcitonin-related polypeptide alpha)
- Cartpt (CART prepropeptide)
- Cd24 (CD24 molecule)
- Cd38 (CD38 molecule)
- Ceacam1 (CEA cell adhesion molecule 1)
- Cldn18 (claudin 18)
- Csk (C-terminal Src kinase)
- Cst3 (cystatin C)
- Cyp19a1 (cytochrome P450, family 19, subfamily a, polypeptide 1)
- Dusp18 (dual specificity phosphatase 18)
- Fshr (follicle stimulating hormone receptor)
- Gata4 (GATA binding protein 4)
- Gpr137b (G protein-coupled receptor 137B)
- Grem1 (gremlin 1, DAN family BMP antagonist)
- Hamp (hepcidin antimicrobial peptide)
- Iapp (islet amyloid polypeptide)
- Il6 (interleukin 6)
- Inpp5d (inositol polyphosphate-5-phosphatase D)
- Kiss1 (KiSS-1 metastasis-suppressor)
- Kiss1r (KISS1 receptor)
- P2rx7 (purinergic receptor P2X 7)
- Pparg (peroxisome proliferator-activated receptor gamma)
- Sfrp1 (secreted frizzled-related protein 1)
- Tmem119 (transmembrane protein 119)
- Tnfrsf11b (TNF receptor superfamily member 11B)
- Ubash3b (ubiquitin associated and SH3 domain containing, B)
- Vegfa (vascular endothelial growth factor A)
- Ypel4 (yippee-like 4)
